Phenotype: A1-7 segment border muscle cell
Species: Drosophila melanogaster
Database: FlyBase phenotype annotations (phenotypic class, or the anatomical structure affected)
Description: Any muscle cell (FBbt:00005074) that is part of some A1-7 segment border muscle (FBbt:00058434).
Identifier: FBbt:00000606
Synonyms: A1-7 pit cell; A1-7 pleural internal transverse cell; A1-7 SBM cell
Parent terms: is a segment border muscle cell; is a A1-7 lateral transverse muscle cell; part of A1-7 segment border muscle
Child terms with annotated genes: abdominal 1 segment border muscle cell (2); abdominal 2 segment border muscle cell (5); abdominal 3 segment border muscle cell (5); abdominal 4 segment border muscle cell (5); abdominal 5 segment border muscle cell (5); abdominal 6 segment border muscle cell (5); abdominal 7 segment border muscle cell (5)

Genes whose perturbation gives this phenotype (1):
- org-1 (optomotor-blind-related-gene-1): org-1<OJ487> PMID:22318630

Further genes annotated to more specific terms (5):
- mys (myospheroid)
- Tig (Tiggrin)
- insc (inscuteable)
- numb (numb)
- if (inflated)
